Compound: MK-3168
Species: Homo sapiens
Database: Probes & Drugs

Targets (8):
- FAAH (fatty acid amide hydrolase): cellular pActivity 9.0
- PDE4D (phosphodiesterase 4D): biochemical pActivity 5.01
- PDE4C (phosphodiesterase 4C): biochemical pActivity 5.01
- PDE4A (phosphodiesterase 4A): biochemical pActivity 5.01
- CNR1 (cannabinoid receptor 1): biochemical pActivity 4.52
- PDE4B (phosphodiesterase 4B): biochemical pActivity 5.01
- KCNH2 (potassium voltage-gated channel subfamily H member 2): biochemical pActivity 4.43
- ACHE (acetylcholinesterase (Yt blood group)): biochemical pActivity 5.79
